MAPK12 (mitogen-activated protein kinase 12)
Homo sapiens, KEA3, ARCHS4.coexp library

Content: genes co-expressed with the kinase across public RNA-seq samples

Co-expressed genes (300):
ABLIM2, ABRA, ACADVL, ACAP3, ACHE, ACTA1, ACTN2, ACTN3, ADPRHL1, ADSS1, AGL, AK1, AKT1S1, ALPK3, AMH, AMPD1, ANKRD2, ANKRD23, ANKRD39, APOBEC2, ART1, ART3, ASB10, ASB11, ASB12,
ASB15, ASB2, ASB5, ATAD3A, ATP2A1, ATP2A2, B4GALT2, BIN1, BTBD1, CA3, CACNA1S, CACNG1, CACNG6, CALML6, CAND2, CAP2, CAPN3, CARM1, CASQ1, CASTOR2, CAV3, CAVIN4, CHCHD10, CHTF18, CKM,
CKMT2, CLCN1, CLIC5, CLTCL1, CLUH, CMYA5, COQ10A, COQ8A, CORO6, COX6A2, COX7A1, CSRP3, CYC1, DCAF6, DDIT4L, DDX11, DEPTOR, DES, DHRS7C, DMPK, DUS1L, DUSP13B, DUSP26, DUSP29, DVL1,
DYRK1B, EEF1A2, ENO3, FBP2, FBXO40, FGF6, FHL1, FHL3, FHOD1, FITM1, FLNC, FNDC5, FXYD1, FYCO1, GAMT, GCN1, GOT2, GPD1L, GRIP2, GYS1, HHATL, HJV, HRC, HSF1, HSPB6,
HSPB7, IDH2, IDI2, IL17D, INPPL1, INTS1, JPH1, JPH2, KBTBD12, KBTBD13, KCNJ11, KCNJ12, KHSRP, KIF1C, KLHL30, KLHL31, KLHL34, KLHL38, KLHL40, KLHL41, LBX1, LDB3, LMCD1, LMNB2, LMOD2,
LONP1, LRP3, LRRC14B, LRRC2, LRRC20, LRRC30, LRRC39, MACROD1, MAMSTR, MAP2K2, MAP4, MAPK11, MAST2, MAZ, MB, MBD3, MFN2, MIB2, MSS51, MTA1, MUSTN1, MYADML2, MYBBP1A, MYBPC1, MYBPC2,
MYF6, MYH1, MYH2, MYH7, MYL1, MYL11, MYL2, MYL3, MYL6B, MYLK2, MYO18A, MYO18B, MYOM1, MYOM2, MYOM3, MYOT, MYOZ1, MYOZ3, MYPN, NEB, NECAB3, NEURL4, NFE2L1, NFIX, NMRK2,
NOC2L, NRAP, NT5C1A, OBSCN, OGDH, P2RX6, PABPC4, PACSIN3, PDE4DIP, PDLIM3, PEBP4, PERM1, PFKFB1, PFKM, PGAM2, PGM1, PHKA1, PHKG1, PKD1, PKD1P1, PKIA, PKMYT1, PKN3, PLCD3, PLCD4,
PLPP7, POLE, POLRMT, PPP1R1A, PPP1R27, PPP1R3A, PPP1R3C, PPP2R3B, PRKACA, PRKAG3, PROB1, PTP4A3, PYGM, RABL6, RAD23A, RASA4B, RBM24, RCC1L, RECQL4, REPIN1, RNF123, RPL3L, RPL7P3, RTN2, RYR1,
S100A1, SCN1B, SCN4A, SCRIB, SEMA6C, SF3A2, SGCA, SGCG, SH3BGR, SHISA4, SIX1, SLC25A4, SLC29A2, SLN, SMCO1, SMPX, SMTNL1, SMTNL2, SMYD1, SNTA1, SPEG, SRL, SRPK3, STAC3, STBD1,
STK25, STYXL2, SVIL, SYNM, SYNPO, SYNPO2, SYNPO2L, SYPL2, TACC2, TBX1, TBX15, TCAP, TCEA3, TEAD4, THOP1, TMEM201, TMEM38A, TMEM52, TMOD4, TNNC1, TNNC2, TNNI1, TNNI2, TNNT1, TNNT3,
TONSL, TPM2, TRAP1, TRDN, TRIM54, TRIM63, TRIM7, TRIP10, TTN, TXLNB, UCP3, UNC45B, USP13, VARS1, VGLL2, WDR62, WDR90, XIRP2, YBX3, YIPF7, ZBTB47, ZDHHC8, ZMYND19, ZNF358, ZNF768
